Organism: Homo sapiens
Source: Enrichr library Jensen TISSUES
Set type: genes or proteins expressed in a tissue or cell type
Resource: http://tissues.jensenlab.org/

Genes (68):
- SRC (SRC proto-oncogene, non-receptor tyrosine kinase)
- KRAS (KRas proto-oncogene, GTPase)
- ALB (albumin)
- PIK3CA (phosphatidylinositol-4,5-bisphosphate 3-kinase catalytic subunit alpha)
- AKT1 (AKT serine/threonine kinase 1)
- PTGS2 (prostaglandin-endoperoxide synthase 2)
- EGFR (epidermal growth factor receptor)
- HNF4A (hepatocyte nuclear factor 4 alpha)
- MDM2 (MDM2 proto-oncogene)
- XIAP (X-linked inhibitor of apoptosis)
- SNAI2 (snail family transcriptional repressor 2)
- LGR5 (leucine rich repeat containing G protein-coupled receptor 5)
- TCF7L2 (transcription factor 7 like 2)
- TYMS (thymidylate synthetase)
- CDKN1A (cyclin dependent kinase inhibitor 1A)
- HSA-MIR-139-5P
- GUCY2C (guanylate cyclase 2C)
- HSA-MIR-143-3P
- TP53 (tumor protein p53)
- MAPK3 (mitogen-activated protein kinase 3)
- VEGFA (vascular endothelial growth factor A)
- FMNL2 (formin like 2)
- CA7 (carbonic anhydrase 7)
- MAP2K7 (mitogen-activated protein kinase kinase 7)
- CTNNB1 (catenin beta 1)
- BCL2L1 (BCL2 like 1)
- MLH1 (mutL homolog 1)
- MAPK8 (mitogen-activated protein kinase 8)
- MMP2 (matrix metallopeptidase 2)
- PARP1 (poly(ADP-ribose) polymerase 1)
- AXIN2 (axin 2)
- CASP8 (caspase 8)
- TNIK (TRAF2 and NCK interacting kinase)
- SNAI1 (snail family transcriptional repressor 1)
- CD44 (CD44 molecule (IN blood group))
- TGFB1 (transforming growth factor beta 1)
- DNMT1 (DNA methyltransferase 1)
- CDH1 (cadherin 1)
- DDX53 (DEAD-box helicase 53)
- HSA-MIR-497-5P
- BECN1 (beclin 1)
- ZEB1 (zinc finger E-box binding homeobox 1)
- ATF3 (activating transcription factor 3)
- ANXA5 (annexin A5)
- MFAP3 (microfibril associated protein 3)
- HRAS (HRas proto-oncogene, GTPase)
- CASP9 (caspase 9)
- CASC11 (cancer susceptibility 11)
- GDF15 (growth differentiation factor 15)
- CCNB1 (cyclin B1)
- MCL1 (MCL1 apoptosis regulator, BCL2 family member)
- IGF1R (insulin like growth factor 1 receptor)
- SLC25A25-AS1 (SLC25A25 antisense RNA 1)
- CCND1 (cyclin D1)
- MYC (MYC proto-oncogene, bHLH transcription factor)
- SMAD4 (SMAD family member 4)
- MMP7 (matrix metallopeptidase 7)
- CEACAM5 (CEA cell adhesion molecule 5)
- MACC1 (MET transcriptional regulator MACC1)
- ELFN1-AS1 (ELFN1 antisense RNA 1)
- PTEN (phosphatase and tensin homolog)
- CYCS (cytochrome c, somatic)
- EPCAM (epithelial cell adhesion molecule)
- ALOX15 (arachidonate 15-lipoxygenase)
- MMP9 (matrix metallopeptidase 9)
- STAT3 (signal transducer and activator of transcription 3)
- PROM1 (prominin 1)
- CASP3 (caspase 3)

Set: Colorectal_cancer_cell
